# negative regulation of organ growth (GO:0046621)

Organism: Mus musculus
Source: miEAA, GO Annotations indirect mature

microRNAs (58):
- mmu-miR-124-3p
- mmu-miR-141-3p
- mmu-miR-144-3p
- mmu-miR-148a-3p
- mmu-miR-152-3p
- mmu-miR-155-5p
- mmu-miR-15a-5p
- mmu-miR-16-5p
- mmu-miR-17-5p
- mmu-miR-1896
- mmu-miR-18a-5p
- mmu-miR-1948-3p
- mmu-miR-19a-3p
- mmu-miR-19b-3p
- mmu-miR-205-5p
- mmu-miR-20a-5p
- mmu-miR-210-3p
- mmu-miR-214-3p
- mmu-miR-216a-5p
- mmu-miR-217-5p
- mmu-miR-21a-5p
- mmu-miR-23a-5p
- mmu-miR-26a-5p
- mmu-miR-26b-5p
- mmu-miR-297a-5p
- mmu-miR-301a-3p
- mmu-miR-301b-3p
- mmu-miR-3064-5p
- mmu-miR-3085-3p
- mmu-miR-3087-3p
- mmu-miR-3113-5p
- mmu-miR-335-3p
- mmu-miR-344d-3p
- mmu-miR-344e-3p
- mmu-miR-3470b
- mmu-miR-3473a
- mmu-miR-34b-5p
- mmu-miR-362-5p
- mmu-miR-365-3p
- mmu-miR-369-3p
- mmu-miR-374b-5p
- mmu-miR-410-3p
- mmu-miR-466f-3p
- mmu-miR-466f-5p
- mmu-miR-466h-5p
- mmu-miR-466j
- mmu-miR-466m-5p
- mmu-miR-466q
- mmu-miR-486a-5p
- mmu-miR-494-3p
- mmu-miR-499-5p
- mmu-miR-568
- mmu-miR-590-3p
- mmu-miR-669m-5p
- mmu-miR-687
- mmu-miR-696
- mmu-miR-703
- mmu-miR-7a-5p
